# Atypical polypoid adenomyoma

Organism: Homo sapiens
Source: DisGeNET, all sources
Class: Neoplastic Process

Score below 0.1, mostly text-mined (8):
CCND1 CDKN1A CDKN2A CTNNB1 MLH1 MME SATB2 H3P10

UMLS: C1300347
